# Myopia, Degenerative

Organism: Homo sapiens
Source: Enrichr library PhenGenI Association 2021
Set type: genes mapped to variants associated with a trait
Resource: https://www.ncbi.nlm.nih.gov/gap/phegeni

Genes (114):
RPL7P45 LINC00603 CNTN5 RPS15AP30 TAC1 KNG1 INTS6P1 RPL7AP27 PPIAP33 CCDC34P1 PAG1 SPATA22 SEMA4F ZNF112 ATP5MFP1 PSMD10P2 NAV3 TNIP1 DAOA-AS1 KCTD4 RNA5SP176 ZNF285 BMP6 RNPS1P1 ZEB2
POLR2M NUDT15P1 LOC100129620 OR5M2P RNU6-21P RNU6-66P TRHR NUDCD1 UBE2HP1 SPTBN1 LOC100506085 SOBP GATA4 LPP-AS2 CA8 MIR4660 PARP8 PML FLI1 MIR100HG LOC100127974 SNTB1 RPS28P5 THAP12P2 STARD3NL
ZNF536 ASPA PCDH1 PPP1R3B HABP2 VIPR2 RPL7AP73 SASH1 ASNS DNAH9 EPDR1 GNPATP DMAC1 ABCA1 TMEM68 ERI1 SNORD125 CLNK ARAP3 CAPN9 BCL6 TRL-CAA4-1 SRPK2 OR5M3 ALDH1A2
CHD4 RNA5SP144 MIPEP MSRA DENND1A DIPK2A TRIML1 VGLL3 TRE-CTC2-1 PDE7A RPTOR SAMD5 CLSTN2 CTNND2 TPT1 CDH8 VGLL2 RPS27AP16 SCML4 PTPRN2 RPL36AP23 MIR3155B MIR124-1 LINC01014 CLDN14
FHIT PTPRD RFPL4AP6 DHX15 DDX39AP1 DNAJC5B RNU7-89P ROS1 SDCBPP1 SBF1P1 TACC2 ADCY2 ANXA6 FGFR3P4
